Transcription factor: MESR4 (Misexpression suppressor of ras 4)
Species: Drosophila melanogaster
Database: TFLink, small- and large-scale evidence

Targets (258):
ABCD, AIMP1, akirin, Arl4, arm, Asap, Atg4b, Atg5, ATPsynbeta, ATPsynF, ATPsyngamma, aux, Bap60, Bem46, Brca2, Bro, brv3, bug, Bx42, CaMKI, Cchl, Cep164, cg, cg-RF, CG10413,
CG10576, CG10948, CG10948-RB, CG10984, CG10984-RB, CG11844-RB, CG11859-RA, CG11999, CG12104, CG12121, CG12237, CG12338-RA, CG12384, CG12929, CG12929-RA, CG12929-RB, CG13344, CG13344-RA, CG13762-RB, CG14235-RA, CG14270, CG14650, CG14710, CG14907, CG14907-RB,
CG14995, CG14995-RC, CG14995-RD, CG15111, CG15118, CG15460-RB, CG15460-RC, CG17019, CG17219, CG17249, CG17271, CG18170, CG30091, CG30091-RA, CG31516, CG31789, CG31998, CG31998-RA, CG32017, CG32316, CG32808, CG32808-RA, CG33791, CG33791-RB, CG33932,
CG3548, CG3698, CG3732, CG3902, CG4036, CG4080, CG4612, CG4615, CG4927, CG5087, CG5439, CG5569, CG5611, CG6583, CG7148, CG7220, CG7326, CG7453, CG8097, CG8841, CG8908, CG9147, CG9215, Charon, Chd1,
ci, CIAPIN1, Clic, colt, COX6B, Cpes, da, Daao1, DCP2, DEF8, Dora, Drep4, Drice, Droj2, E(Pc), E3, eco, eIF1, Fbw5, fh, garz, Ggt-1, gkt, GlnRS, glo,
Gnptab, Gpat4, Grp170, gw, Hap40, hdm, HemK2, HINT1, His3.3A, His3.3B, Hmgs, Hrb98DE, Hs2st, IFT52, jb, Jupiter, kdn, Kif3C, Klc, koko-RF, l(1)G0004, l(2)34Fd, l(2)k10201, l(3)07882, lark,
lectin-22C, LSm7, LTV1, MED26, mei-P26, MESR4, MESR4-RB, Mfap1, mRpL44, mRpS16, mRpS21, MTF-1, Mtl, MTPAP, NANS, NELF-B, Noa36, Non1, nopo, Nopp140, Ns2, Nsf2, Nup37, Nup50, Nup93-1,
Ogdh, p24-1, P58IPK, pad, PAN2, pck, pck-RC, Pgi, plu, POLDIP2, POSH, ppk29, PQBP1, Psf1, Psi, Rab1, Rab18, RanGAP, RhoGAP92B, RIOK2, RPA3, RpL18A, RpL22, RpL23A, RpL28,
RpL30, RpL31, RpL35, RpL35-RA, RpL9, Rpn7, Rpp20, RpS10b, RpS12, RpS17, RpS18, RpS19a, RpS20, RpS27, RpS29, RpS9, Sac1, san, Sap-r, Sec31, Sec61gamma, SelR, Sf3b2, Sfmbt, Sh3beta,
sicily, Slc25A46a, smg, Snapin, Snx21, Spase25, Su(dx), Su(fu), Surf6, Syb, Taf2, Tbp, Tnpo-SR, Top3beta, trx, Tsp86D, tub, tzn, U4-U6-60K, UQCR-Q, Uvrag, Vap33, Vav, Vha100-2, Vha14-1,
Vha44, vig2, Vml, Vps36, Vti1b, Wbp2, wuho, Ykt6
